Organism: Drosophila melanogaster
Source: Alliance of Genome Resources curated wild-type expression

Genes expressed here (3):
- Cyt-b5-r (Cytochrome b5-related): (pharate adult stage P11, RNA in situ) PMID:2549511
- dsx (doublesex): (adult stage, in situ reporter) PMID:20454565
- ewg (erect wing): (prepupal stage P4(ii), immunohistochemistry) PMID:9012497; (pupal stage P7, immunohistochemistry) PMID:9012497; 4 more

Structure: tergosternal muscle cell
Any muscle cell (FBbt:00005074) that is part of some tergosternal muscle (FBbt:00058893).
Identifier: FBbt:00003372
Synonyms: anterior tergosternal muscle cell; ATS muscle cell; DVM I cell
Parent terms: is a dorsal ventral indirect flight muscle cell; part of tergosternal muscle
